Disease: oligoasthenoteratozoospermia
Species: Danio rerio
Database: Alliance of Genome Resources disease annotations
Description: A form of male infertility that is characterized by a combination of low number or oligozoospermia, poor motility or asthenozoospermia, and abnormal shape or teratozoospermia of sperms. OAT is the most common cause of male subfertility.
Identifier: DOID:0070311
Synonyms: OAT; oligoasthenoteratospermia; oligoasthenoteratozoospermias
Parent terms: is a oligospermia; is a Asthenozoospermia; is a Teratozoospermia
Evidence codes: IEA electronic annotation

Associated genes (11):
- cfap61 (cilia and flagella associated protein 61): implicated via orthology, IEA based on Cfap61 (Mmu)
- poc1b (POC1 centriolar protein B): implicated via orthology, IEA based on Poc1b (Mmu)
- ppp4ca (protein phosphatase 4, catalytic subunit a): implicated via orthology, IEA based on Ppp4c (Mmu)
- cfap58 (cilia and flagella associated protein 58): implicated via orthology, IEA based on Cfap58 (Mmu)
- ccdc157 (coiled-coil domain containing 157): implicated via orthology, IEA based on Ccdc157 (Mmu)
- cfap70 (cilia and flagella associated protein 70): implicated via orthology, IEA based on Cfap70 (Mmu)
- mlx (MAX dimerization protein MLX): implicated via orthology, IEA based on Mlx (Mmu)
- agfg1a (ArfGAP with FG repeats 1a): implicated via orthology, IEA based on Agfg1 (Mmu)
- ppp4cb (protein phosphatase 4, catalytic subunit b): implicated via orthology, IEA based on Ppp4c (Mmu)
- spata20 (spermatogenesis associated 20): implicated via orthology, IEA based on Spata20 (Mmu)
- agfg1b (ArfGAP with FG repeats 1b): implicated via orthology, IEA based on Agfg1 (Mmu)
